# PASK (PAS domain containing serine/threonine kinase)

Organism: Homo sapiens
Source: KEA3, BioGRID 2021 library
Content: binding partners from BioGRID

Interacting proteins (70):
B9D2, IQGAP3, ZNF574, PIK3R1, MAP7, AGO1, IRS1, TNS3, FBL, GTF3C2, HSP90AA1, SFRP4, WDR5, FAM120A, CNOT9, OBSL1, HSCB, NOL9, BAG6, PKD1L1-AS1, RFPL2, HJURP, WNT4, DNASE2B, SENP5,
TAFA3, IQCN, PRPF6, ZNF768, PRKAA1, DEF8, THAP12, PRKN, AURKA, XPO1, TRIM41, ZNF638, ZBTB24, ZBTB21, RASL10B, NOM1, PASK, AP1G1, PLK1, MKI67, EMILIN3, EGLN3, WNT7A, ELP1, TRMT2A,
PRR14L, AGO2, DCLRE1C, STK16, CEP78, CEP44, SLX4IP, TAF6L, KLK5, ZNF550, NINL, PSMB1, LAS1L, FRMD1, NLK, TRIM66, RECQL4, RAD50, PRG2, ZNF628
